Organism: Escherichia coli K-12
Source: Gene Ontology annotations
Aspect: molecular function
Evidence codes: IBA biological aspect of ancestor; IDA direct assay; IEA electronic annotation; IGI genetic interaction

Genes annotated directly (3):
- epmA (EF-P-lysine lysyltransferase): enables, IEA; IBA
- lysS: enables, IDA PMID:7782306; IGI with lysU PMID:7782306; IEA; IBA
- lysU (lysyl-tRNA synthetase): enables, IDA PMID:7782306; IGI with lysS PMID:7782306; IEA; IBA

GO term: lysine-tRNA ligase activity
Catalysis of the reaction: ATP + L-lysine + tRNA(Lys) = AMP + diphosphate + L-lysyl-tRNA(Lys).
Identifier: GO:0004824
Synonyms: lysyl-tRNA synthetase activity
Parent terms: is a aminoacyl-tRNA ligase activity
